Organism: Mus musculus (genes given as human orthologs)
Source: Harmonizome dataset MPO Gene-Phenotype Associations
Set type: phenotype
Association: gene-phenotype associations from phenotyping studies of knockout mice
Measurement: association by various assays depending on phenotype

Genes (3):
- CFL1 (cofilin 1)
- OVOL2 (ovo like zinc finger 2)
- ZEB2 (zinc finger E-box binding homeobox 2)

Gene set: abnormal neural crest cell delamination
any anomaly in the process by which a neural crest cell (NCC) physically dissociates from the neuroepithelium in the dorsal aspect of the neural tube; premigratory NCCs exist within a fully polarized epithelial layer, adjoined by adherens junctions and tight junctions; NCC delamination involves an epithelial-mesenchymal transition (EMT) during which epithelial cells are converted into migratory mesenchymal cells; EMT requires loss of apical-basal cell polarity and dissolution of tight junctions and is accompanied by changes in cytoskeletal organization and a switch in adhesive properties so that cells can separate from the neuroepithelium and emigrate (Mammalian Phenotype Ontology, MP_0012746)
Link: http://www.informatics.jax.org/searches/Phat.cgi?id=MP:0012746
